regulation of neural retina development
Homo sapiens, Gene Ontology annotations

Any process that modulates the rate, frequency, or extent of neural retina development, the progression of the neural retina over time from its initial formation to the mature structure. The neural retina is the part of the retina that contains neurons and photoreceptor cells.

Identifier: GO:0061074
Parent terms: is a regulation of developmental process
Regulates: regulates neural retina development
Aspect: biological process
Evidence codes: IEA electronic annotation; ISS sequence or structural similarity

Genes annotated directly (3):
- DLL4 (delta like canonical Notch ligand 4): involved in, ISS; IEA
- PTF1A (pancreas associated transcription factor 1a): involved in, ISS; IEA
- SIX3 (SIX homeobox 3): involved in, ISS; IEA
